Organism: Homo sapiens
Source: Rat Genome Database disease ontology annotations
Evidence codes: EXP inferred from experiment; IAGP association of genotype and phenotype; IDA direct assay; IEA electronic annotation; IEP expression pattern; ISO sequence orthology

Genes annotated directly (80):
- VIP (vasoactive intestinal peptide): ISO PMID:19792856
- CLDN1 (claudin 1): ISO PMID:22092031
- MME (membrane metalloendopeptidase): IEP PMID:28285126
- IFNGR1 (interferon gamma receptor 1): IEP PMID:20655098
- PARP1 (poly(ADP-ribose) polymerase 1): ISO PMID:14630900
- PEPD (peptidase D): IAGP from ClinVar PMID:12384772
- AGER (advanced glycosylation end-product specific receptor): IEP PMID:22795565; ISO PMID:22924807
- FLNA (filamin A): IAGP from ClinVar PMID:25741868
- MMP13 (matrix metallopeptidase 13): ISO PMID:19393988
- MPV17 (mitochondrial inner membrane protein MPV17): IAGP from ClinVar PMID:23714749
- JAK1 (Janus kinase 1): treatment, ISO PMID:23333931; ISO PMID:26825585
- STAT3 (signal transducer and activator of transcription 3): treatment, ISO PMID:26825585
- ALPL (alkaline phosphatase, biomineralization associated): IAGP from ClinVar PMID:10332035
- LTC4S (leukotriene C4 synthase): treatment, ISO PMID:33491771
- MMP9 (matrix metallopeptidase 9): EXP from CTD PMID:22808498
- ETFDH (electron transfer flavoprotein dehydrogenase): IAGP from ClinVar PMID:16510302
- CDKN2A (cyclin dependent kinase inhibitor 2A): IAGP from ClinVar PMID:10070944
- MET (MET proto-oncogene, receptor tyrosine kinase): ISO PMID:16827730
- COL9A1 (collagen type IX alpha 1 chain): IAGP from ClinVar PMID:25741868
- IL6 (interleukin 6): susceptibility, IAGP PMID:17209781 | treatment, ISO PMID:27795360
- DMD (dystrophin): IAGP from ClinVar PMID:28492532
- GGT1 (gamma-glutamyltransferase 1): EXP from CTD PMID:12747453
- GSTM1 (glutathione S-transferase mu 1): IAGP PMID:15491310
- CRP (C-reactive protein): EXP from CTD PMID:20011938
- ARSL (arylsulfatase L): IAGP from ClinVar PMID:17576681
- TLR4 (toll like receptor 4): IAGP from ClinVar PMID:25741868
- STAT1 (signal transducer and activator of transcription 1): treatment, ISO PMID:26825585
- CD274 (CD274 molecule): ISO PMID:32346701
- ADRB1 (adrenoceptor beta 1): IDA PMID:21958237; ISO PMID:18275933
- IL1RN (interleukin 1 receptor antagonist): IEP PMID:22795294 | susceptibility, IAGP PMID:22795294
- NTRK1 (neurotrophic receptor tyrosine kinase 1): ISO PMID:20200421
- IL1B (interleukin 1 beta): IEP PMID:21796505; IEP PMID:22795294; ISO PMID:23167849 | treatment, ISO PMID:24586097; ISO PMID:27795360
- PDCD1 (programmed cell death 1): ISO PMID:32346701
- GNRH1 (gonadotropin releasing hormone 1): IAGP PMID:15490304
- FMOD (fibromodulin): IEP PMID:15196146
- IL1A (interleukin 1 alpha): IEP PMID:22795294
- PIGO (phosphatidylinositol glycan anchor biosynthesis class O): IAGP from ClinVar PMID:28492532
- LBP (lipopolysaccharide binding protein): ISO PMID:23730973
- CCL2 (C-C motif chemokine ligand 2): ISO PMID:17876613
- ADNP (activity dependent neuroprotector homeobox): IAGP from ClinVar PMID:25741868
- CHEK2 (checkpoint kinase 2): IAGP from ClinVar PMID:10617473
- RIPK3 (receptor interacting serine/threonine kinase 3): treatment, ISO PMID:31758083
- TMEM126B (transmembrane protein 126B): IAGP from ClinVar PMID:25741868
- PPARA (peroxisome proliferator activated receptor alpha): ISO PMID:21253492
- CXCL12 (C-X-C motif chemokine ligand 12): IEP PMID:18454663
- PHEX (phosphate regulating endopeptidase X-linked): IAGP from ClinVar PMID:25741868
- TREM1 (triggering receptor expressed on myeloid cells 1): ISO PMID:29972971
- TP53 (tumor protein p53): IAGP from ClinVar PMID:11793474
- IL33 (interleukin 33): ISO PMID:25808546 | severity, ISO PMID:25808546
- CYP1A1 (cytochrome P450 family 1 subfamily A member 1): IAGP PMID:15491310
- NAMPT (nicotinamide phosphoribosyltransferase): ISO PMID:26456152
- SIAE (sialic acid acetylesterase): IAGP from ClinVar PMID:17576681
- POSTN (periostin): ISO PMID:24212842
- CD40LG (CD40 ligand): IEP PMID:22523383
- APP (amyloid beta precursor protein): IEP PMID:28285126
- MIR143 (microRNA 143): severity, IEP PMID:31021403
- ELANE (elastase, neutrophil expressed): susceptibility, IAGP PMID:21796505
- GC (GC vitamin D binding protein): IAGP from ClinVar PMID:25741868
- TNF (tumor necrosis factor): treatment, ISO PMID:24586097
- RUNX1 (RUNX family transcription factor 1): IAGP from ClinVar PMID:23753029
- CXCL2 (C-X-C motif chemokine ligand 2): ISO PMID:20096665
- IL10 (interleukin 10): ISO PMID:23843954 | treatment, ISO PMID:27795360; ISO PMID:30405072
- CD14 (CD14 molecule): ISO PMID:17565820
- MMP1 (matrix metallopeptidase 1): IEP PMID:11876270
- PECAM1 (platelet and endothelial cell adhesion molecule 1): ISO PMID:21979132
- ZNF469 (zinc finger protein 469): IAGP from ClinVar PMID:28492532
- RFXANK (regulatory factor X associated ankyrin containing protein): IAGP from ClinVar PMID:28492532
- PMS2 (PMS1 homolog 2, mismatch repair system component): IAGP from ClinVar PMID:17576681
- MMP2 (matrix metallopeptidase 2): ISO PMID:16845949
- MMP3 (matrix metallopeptidase 3): ISO PMID:19961752
- MYH11 (myosin heavy chain 11): IAGP from ClinVar PMID:25741868
- VDR (vitamin D receptor): IAGP from ClinVar; IAGP from ClinVar PMID:25741868; IEA from GAD PMID:15118671
- MARS1 (methionyl-tRNA synthetase 1): IAGP from ClinVar PMID:25741868
- COL2A1 (collagen type II alpha 1 chain): IAGP from ClinVar PMID:28492532
- TGFBR2 (transforming growth factor beta receptor 2): IAGP from ClinVar PMID:25741868
- CCR1 (C-C motif chemokine receptor 1): ISO PMID:20053385
- HMGB1 (high mobility group box 1): ISO PMID:24692854
- FBN1 (fibrillin 1): IAGP from ClinVar PMID:17657824
- VCAM1 (vascular cell adhesion molecule 1): ISO PMID:20065945
- CTSK (cathepsin K): IAGP from ClinVar PMID:24767306

Genes annotated directly: IAGP from ClinVar (8):
- CHMP2B (charged multivesicular body protein 2B)
- CNOT1 (CCR4-NOT transcription complex subunit 1)
- COL5A1 (collagen type V alpha 1 chain)
- GFAP (glial fibrillary acidic protein)
- MT-ND4 (mitochondrially encoded NADH dehydrogenase 4)
- PRKG1 (protein kinase cGMP-dependent 1)
- RERE (arginine-glutamic acid dipeptide repeats)
- SCAF1 (SR-related CTD associated factor 1)

Further genes annotated to more specific terms (33):
TNFRSF11B, ITGB2, TLR2, DSC1, TNFSF11, CXCR2, PPIA, CIITA, KCNK1, CXCR4, FGF2, TLR9, TBX21, GSTT1, RAC2, DAB2IP, NES, C1S, CTSC, CCL7, MIR155, IL17A, COL1A1, IL1R2, TLR3,
ESR1, IL33R, BRINP3, IL2, DSG1, CCR3, CCR2, C1R

Disease: periodontitis
A periodontal disease characterized by progressive destruction of the tooth-supporting apparatus including clinical attachment loss, alveolar bone loss, periodontal pocketing, and gingival bleeding, that is associated with inflammation and dysbiotic plaque biofilms.
Identifier: DOID:824
Synonyms: chronic pericementitis; pericementitis
Parent terms: is a bacterial infectious disease; is a periodontal disease
Child terms with annotated genes: Ehlers-Danlos syndrome periodontal type 1 (1); Ehlers-Danlos syndrome periodontal type 2 (2); aggressive periodontitis (14); periapical periodontitis (11); Chronic Periodontitis (29)
